Organism: Rattus norvegicus
Source: MSigDB C2, Enrichment Map gene sets
Note: members projected from human orthologs

Genes (16):
- Rasa1 (RAS p21 protein activator 1)
- Hras (HRas proto-oncogene, GTPase)
- Raf1 (Raf-1 proto-oncogene, serine/threonine kinase)
- Egfr (epidermal growth factor receptor)
- Shc1 (SHC adaptor protein 1)
- Spry1 (sprouty RTK signaling antagonist 1)
- Map2k1 (mitogen activated protein kinase kinase 1)
- Cbl (Cbl proto-oncogene)
- Egf (epidermal growth factor)
- Spry4 (sprouty RTK signaling antagonist 4)
- Mapk1 (mitogen activated protein kinase 1)
- Spry2 (sprouty RTK signaling antagonist 2)
- Ptprb (protein tyrosine phosphatase, receptor type, B)
- Mapk3 (mitogen activated protein kinase 3)
- Sos1 (SOS Ras/Rac guanine nucleotide exchange factor 1)
- Grb2 (growth factor receptor bound protein 2)

Pathway: BIOCARTA_SPRY_PATHWAY
